Gene set: PMC4546272 F3
Species: Homo sapiens
Database: Enrichr library PFOCR Pathways 2023
Study: PMC4546272
Set type: genes read from a pathway figure of a published paper
Resource: https://pfocr.wikipathways.org/

Genes (11):
APC, BUB3, CDC20, CDC25A, CDC6, CDK1, CDK2, CS, PLK1, RASSF1, SKP2
